Ritscher-Schinzel syndrome 1
Mus musculus, Alliance of Genome Resources disease annotations

A Ritscher-Schinzel syndrome that has material basis in homozygous mutation in the KIAA0196 gene on chromosome 8q24.

Identifier: DOID:0060571
Synonyms: RTSC1
Parent terms: is a autosomal recessive disease; is a Ritscher-Schinzel syndrome
Evidence codes: IEA electronic annotation

Associated genes (1):
- Washc5 (WASH complex subunit 5): implicated via orthology, IEA based on WASHC5 (Hsa)
